# PD200207

Organism: Homo sapiens
Source: Probes & Drugs

Targets (4):
- PDE4A (phosphodiesterase 4A): biochemical pActivity 7.7
- PDE4B (phosphodiesterase 4B): biochemical pActivity 7.38
- PDE4D (phosphodiesterase 4D): biochemical pActivity 5.26
- PDE4C (phosphodiesterase 4C): biochemical pActivity 7.19
